Disease: Decreased glomerular filtration rate
Species: Homo sapiens
Database: DisGeNET, all sources
UMLS: C0853068
Class: Finding

Score 0.1 to 0.3 (11):
AGXT, CLCNKA, CLCNKB, CYB561, G6PC1, SLC37A4, ITGA3, MUC1, BSND, SLC7A7, DNAJB11
